LRRC8D (Homo sapiens): relations recorded in curated interaction databases

LRRC8D interacts with APP (BioGRID) [PMID 21244100, 21832049]; CHRNA4 (BioGRID) [PMID 33961781]; EFTUD2 (BioGRID) [PMID 28515276]; EXOSC4 (BIND/IntAct/BioGRID/HPRD) [PMID 15231747]; GJD3 (BioGRID) [PMID 34079125]; HCST (BioGRID) [PMID 33961781]; HNRNPL (BioGRID) [PMID 28611215]; HRAS (BioGRID) [PMID 30639242]; HTR3A (IntAct/BioGRID) [PMID 28514442, 33961781]; LRRC8A (IntAct/DIP) [PMID 24790029]; LRRC8B (IntAct/BioGRID) [PMID 28514442, 33961781]; NKAIN1 (BioGRID) [PMID 33961781]; NPEPPS (BioGRID) [PMID 33961781]; OR10H2 (BioGRID) [PMID 33961781]; OR2H2 (BioGRID) [PMID 33961781]; OTULINL (BioGRID) [PMID 31056421]; RHOA (BioGRID) [PMID 31871319]; RHOB (BioGRID) [PMID 31871319]; RHOD (BioGRID) [PMID 31871319]; RPN1 (BioGRID) [PMID 34079125]; RPN2 (BioGRID) [PMID 34079125]; RXFP1 (BioGRID) [PMID 33961781]; SGO1 (BioGRID) [PMID 25736928]; SIDT2 (BioGRID) [PMID 33961781]; SLC17A2 (IntAct/BioGRID) [PMID 28514442, 33961781].
LRRC8D interacts with TGOLN2 (BioGRID) [PMID 35696571]; TRIM25 (BioGRID) [PMID 29117863]; TTYH1 (BioGRID) [PMID 33961781].
LRRC8D is in a complex with LRRC8A (CORUM) [PMID 26824658]; LRRC8B (CORUM) [PMID 26824658]; LRRC8C (CORUM) [PMID 26824658]; LRRC8E (CORUM) [PMID 26824658].